Set: glial cell differentiation
Organism: Homo sapiens
Source: Harmonizome dataset GO Biological Process Annotations 2023
Set type: biological process
Association: gene-biological process associations from curated gene annotations
Measurement: association by literature curation
The process in which a relatively unspecialized cell acquires the specialized features of a glial cell. (Gene Ontology, GO_0010001)
Link: http://amigo.geneontology.org/amigo/term/GO_0010001

Genes (35):
- ACAN (aggrecan)
- ADGRG6 (adhesion G protein-coupled receptor G6)
- BCAN (brevican)
- CDH2 (cadherin 2)
- CDK5 (cyclin dependent kinase 5)
- EGR2 (early growth response 2)
- EIF2B5 (eukaryotic translation initiation factor 2B subunit epsilon)
- ERBB3 (erb-b2 receptor tyrosine kinase 3)
- FGF10 (fibroblast growth factor 10)
- GPC1 (glypican 1)
- GPR157 (G protein-coupled receptor 157)
- HAPLN1 (hyaluronan and proteoglycan link protein 1)
- HAPLN2 (hyaluronan and proteoglycan link protein 2)
- HAPLN3 (hyaluronan and proteoglycan link protein 3)
- HAPLN4 (hyaluronan and proteoglycan link protein 4)
- HES5 (hes family bHLH transcription factor 5)
- METRN (meteorin, glial cell differentiation regulator)
- MMP24 (matrix metallopeptidase 24)
- MYRF (myelin regulatory factor)
- NCAN (neurocan)
- NFIB (nuclear factor I B)
- PAX2 (paired box 2)
- PHOX2B (paired like homeobox 2B)
- PICK1 (protein interacting with PRKCA 1)
- PTPRZ1 (protein tyrosine phosphatase receptor type Z1)
- RELN (reelin)
- SHH (sonic hedgehog signaling molecule)
- SLC8A3 (solute carrier family 8 member A3)
- SOX10 (SRY-box transcription factor 10)
- SOX2 (SRY-box transcription factor 2)
- SOX8 (SRY-box transcription factor 8)
- SOX9 (SRY-box transcription factor 9)
- STAT3 (signal transducer and activator of transcription 3)
- TPPP (tubulin polymerization promoting protein)
- VCAN (versican)
